HOXC11 (homeobox C11)
Homo sapiens, ChEA3 tissue library, lung

Content: genes co-expressed with the factor in samples of this tissue

Co-expressed genes (300):
HOXC13, HOXC10, HOXC12, OTX1, CREB3L4, MELTF, SERTAD4, TFAP2C, TDRD5, COL9A3, HMGB3P24, TFAP2A, EPHB3, TLX1, EFNA3, FOXC1, PAIP1, DTNB, SLC4A11, PRLR, HOXC9, RAD54L, PPP1R1B, GLP1R, SOX13,
OXGR1, NELFCD, ATL2, SOX10, SF3B4, PRR27, KREMEN2, ROPN1B, CLDN10, E2F8, CLPSL1, MSH2, VANGL2, BRME1, SPTSSB, ADORA1, VSIG10L, NPY1R, KIFC1, RFC5, SNRNP200, DLX4, GLYR1, VTCN1, SLC5A6,
OR7E156P, EHF, RP11-276H19.4, CD24, SOX8, TTYH1, HDAC2, INCENP, E2F3, FDCSP, AQP5, MCIDAS, ALDH3B2, ZIC4, ORC1, GAPDH, CH507-9B2.1, GRHL1, BARX2, PRELID3BP4, ARHGEF19, PABIR2, GNAS, RAD51AP1, EZH2,
SEPHS1, ANP32E, DDR1, ZIC1, AIF1L, ATAT1, KIF4B, KRTAP21-1, PKMYT1, CDCA3, FAM3D, ATP1A1, NCAPH, HOXD11, AC018641.7, CIP2A, ROPN1, IQGAP3, LIN9, TDRKH, GRIN1, MCM3, ZBTB12, CALML5, PPP1R1A,
KCNN4, USP21, MRPS30, RP11-22B23.1, SOX9, DUSP9, TOMM20, MYBL2, TRAF4, CDCA5, SRPK1, UBE2S, WDR3, RRM2, CHERP, LRPPRC, UBN1, NCAPG2, ILF2, LSM14B, GMPS, HJURP, SELENOV, FBXO41, ERBB3,
HNRNPA2B1, CDH24, HDGF, CBX2, PAQR4, CES5AP1, WDR70, FANCG, PFDN6, C2CD4C, AZGP1P1, AKAP1, HIP1R, TROAP, DROSHA, SLC4A3, DUS1L, PAK6, DDX27, GATAD2B, RFC3, AC093838.4, BNIP3P33, SEMA6C, TRAIP,
EPN3, PACSIN1, H1-0, SMG5, PIP5K1A, MYBBP1A, TMEM198, GFM1, UTP20, CDCA8, CDC45, NRTN, PRP4K, GTSE1, SHMT1, KMT5C, B4GALNT4, SYCP2L, DHX37, CDX2, CALR3, ST8SIA2, DSC2, ATXN7L2, HOXD3,
SACK1D, GABRR1, RTKN, SFRP1, HAPLN2, CDC20, DSP, MELK, VARS1, USP39, TTLL4, HOXC5, KRT33A, CTD-2318O12.1, NUP155, RPS21, CHTF18, CLPSL2, PRRC2A, CADM4, SYT7, AP000344.4, DDX11, BLM, UBL4B,
DNAJA3, EHMT2, BUB1, KIF2C, ZWINT, NUCLEOLIN, KHDC4, HOXC6, ACAD9, UBE2T, RP11-22B23.2, AURKB, LYSMD1, PODXL2, CDK8, HNRNPAB, PADI2, ZBTB35, IL17RC, GALNT13, SLC5A8, PRR36, DDX12P, PPAN, EPCAM,
FBXO5, CKS1B, KIF22, CRISPLD1, NDC1, TEDC2, BUB1B, ISYNA1, RTEL1, GSC, CRACR2B, PTBP1, UBE2C, NUF2, NCAPD3, RP11-666A20.3, GBX2, PIAS3, WDR4, WDR46, RCC1, HOXD13, DNAJC11, PSRC1, CDK2,
CTPS1, ANKRD63, SRRT, NOP2, EPOP, PHB1P4, HROB, SRSF9, DAP3, PATZ1, U2AF2, MTMR12, NXPH4, GTF2H4, VANGL1, GPR156, C6orf141, MAGEF1, PRCC, OR7E140P, CDCA2, SINHCAF, AC005307.3, HMX3, TARS2,
VPS52, MEX3A, NET1, ATP6V0A4, STAU1, CBX1, DIRAS1, NMRAL1, RP11-474G23.1, CCHCR1, DDN, PCDHB2, CT83, GJB7, BMP7, DCLRE1B, MCM7, LMO4, TUBB2B, RP11-488L18.6, PLXNB3, PDSS1, PCSK4, RPS6KB2, SLC14A1
